SYT10 (Homo sapiens): relations recorded in MSigDB transcription factor motif sets

SYT10 has its expression controlled by FOXD1; FOXF2; JUN.